Organism: Homo sapiens
Source: Enrichr library BioPlex 2017
Set type: proteins that physically interact with the named protein or belong to its complex
Resource: http://bioplex.hms.harvard.edu/

Genes (22):
- ADRM1 (ADRM1 26S proteasome ubiquitin receptor)
- BTBD1 (BTB domain containing 1)
- PSMC1 (proteasome 26S subunit, ATPase 1)
- PSMC2 (proteasome 26S subunit, ATPase 2)
- PSMC3 (proteasome 26S subunit, ATPase 3)
- PSMC4 (proteasome 26S subunit, ATPase 4)
- PSMC5 (proteasome 26S subunit, ATPase 5)
- PSMC6 (proteasome 26S subunit, ATPase 6)
- PSMD1 (proteasome 26S subunit, non-ATPase 1)
- PSMD10 (proteasome 26S subunit, non-ATPase 10)
- PSMD11 (proteasome 26S subunit, non-ATPase 11)
- PSMD12 (proteasome 26S subunit, non-ATPase 12)
- PSMD13 (proteasome 26S subunit, non-ATPase 13)
- PSMD14 (proteasome 26S subunit, non-ATPase 14)
- PSMD2 (proteasome 26S subunit ubiquitin receptor, non-ATPase 2)
- PSMD3 (proteasome 26S subunit, non-ATPase 3)
- PSMD4 (proteasome 26S subunit ubiquitin receptor, non-ATPase 4)
- PSMD6 (proteasome 26S subunit, non-ATPase 6)
- PSMD7 (proteasome 26S subunit, non-ATPase 7)
- PSMD8 (proteasome 26S subunit, non-ATPase 8)
- THNSL1 (threonine synthase like 1)
- UCHL5 (ubiquitin C-terminal hydrolase L5)

Gene set: CCDC74B
